Organism: Homo sapiens
Source: Enrichr library GWAS Catalog 2025
Set type: genes mapped to variants associated with a trait
Resource: https://www.ebi.ac.uk/gwas

Genes (9):
- DNAJC5B (DnaJ heat shock protein family (Hsp40) member C5 beta)
- UXS1 (UDP-glucuronate decarboxylase 1)
- TENM4 (teneurin transmembrane protein 4)
- BUB3 (BUB3 mitotic checkpoint protein)
- EIF3H (eukaryotic translation initiation factor 3 subunit H)
- GPR26 (G protein-coupled receptor 26)
- HS3ST3B1 (heparan sulfate-glucosamine 3-sulfotransferase 3B1)
- ARL15 (ARF like GTPase 15)
- PDE7A (phosphodiesterase 7A)

Set: RIGHT LATERAL PREFRONTAL CORTICAL GROWTH
